# ZNF317 (zinc finger protein 317)

Organism: Homo sapiens
Source: ChEA3 tissue library, lung
Content: genes co-expressed with the factor in samples of this tissue

Co-expressed genes (300):
ZBTB2 RBM14 DDX49 CT45A8 TOPORS TRMT1 DDX24 NF2 TFIP11 PPP2CA BNIP3P9 TDP1 CT45A9 GATAD2A EIF3G ANLN EIF4A1 ZNF410 TDRD9 FBXO33 STARD7 WDR36 NUP88 ZNF560 KLHL11
SUPV3L1 TOP3A ALKBH1 ZNF335 PPP4R3A ZNF263 ACTR8 RNF113B NUP50 MYBL1 BUB3 DBF4 KRI1 PJA1 TNIP2 MRM3 ELOVL6 RLF FARSA ZBED4 NUP98 TAF5 CRKL ASPHD2 ZNF833P
DPH2 ALKBH5 ZNF845 ECSIT RUNX3 TBK1 IPPK PLK5 CT45A2 DUS3L MB21D2 AC125232.1 AFG2B SLC16A1 H2AC7 CCDC117 ZNF841 NAA30 RTCB HMOX2 SMAP2 GEMIN4 ZC3HAV1 URB2 DUSP10
ZNF670 GEMIN5 UHRF1 BRPF1 HASPIN IL12RB2 KLHL18 CLP1 PRDM4 TSR1 THAP4 DRG1 ITPRIPL1 UBE2G1 KBTBD4 NFKB1 ZNF699 SYTL3 EIF2S1 KARS1 NKRF CHST7 ADNP2 SNW1 RBAK
KLHL21 ZUP1 EIF4H LANCL2 HSPA8 RELB RNF4 RNF34 AATF ZNF732 OR7M1P DNMT1 VAC14 ZNF671 RRN3 SLC35F2 RRP1B IL1RAPL1 P2RX5 ASCC2 PRPS2 MYC NRF1 FBXO5 PPP2R5E
TP53BP2 ELF4 RAP1GAP2 ZBTB11 IP6K1 USP10 ELOF1 METTL16 MIMS1 RBBP5 YARS1 AZIN1 FASTKD4 UBA6 KEAP1 ALKBH8 YTHDF2 AL109923.1 ANKRD13D SMG8 FAF1 PALS1 GBX1 POLR1B ELL
CSNK1G2 HMCES AC013470.6 TSSC4 NUP205 RNF113A GNA13 CRCP AGTPBP1 ZNF525 FAM169A RP3-405J10.2 CHAC2 ACD TMEM38B ZNF142 ZNF468 SDHA FLII ATG4D ZNF408 PDXP C3orf38 TMED1 TRIM11
SAFB RP13-492C18.2 IL27RA ZNF286A INTS13 ATG16L1 ERI1 AKAP8L COPS3 TPX2 ZNF702P TTC4 RNPS1 TMEM131L PES1 CA5BP1 BAG4 ZNF394 SLBP BRAT1 SMPD4 TEX15 CLCF1 STK35 ZNF398
TTI1 NR2C2AP CCT6A ZFP1 CT45A11P DDX47 BNIP3P24 DOHH RBM22 CDC37 AAR2 MSL2 LDHA DCLRE1C BABAM1 IMPDH1 DDX39A POLE3 FOXO3B KPNA2 DNAJA2 ZNF627 H2BC10 CDR2 ZNF296
FYN UAP1 CILP2 ZNF676 YRDC DUSP2 CDK7 MAP2K2 H2BC27P FTSJ1 ELP5 PTGER4 SGTA GLE1 ZNF304 WDR46 PIP4K2C AP5M1 G3BP2 HNRNPC CBLL1 ZNF134 MIEF1 AHSA1 RNF138
NAT10 PPAN ZBTB33 ZNF565 RAVER1 CCDC134 FZR1 TOE1 PINX1 MYLK2 XRCC6 RP4-738P11.4 PUM1 WDR53 PPP1R16B CDC20 USP42 RPF2 YY1AP1 ABCF2 STIP1 RP3-344J20.1 RIPK2 NAA50 CRY1
DPP9 PRDM1 SHPK ELMO2 TOR1B TIFA CCDC93 ZBTB17 ZNF92 PBX4 BRIX1 TARS1 TNFRSF1B TWNK TRAF2 XAB2 HEATR1 TRBJ2-2 SEC24A ZNF79 RACGAP1 NRBF2 DCAF4 ZBTB1 DTL
